# ZKSCAN8 (zinc finger with KRAB and SCAN domains 8)

Organism: Homo sapiens
Source: ChEA3 tissue library, urinary
Content: genes co-expressed with the factor in samples of this tissue

Co-expressed genes (300):
DCAF16 ZNF391 ZNF621 ZNF776 VHL TUT4 XPO1 RBM26 IREB2 LATS1 MED23 NHLRC2 ZNF594 MTX3 TASOR SCAF8 ZSCAN12 MYSM1 DMTF1 ALG10B KHDC4 SFPQ PHF10 ZBTB26 OGT
MATR3 ICE2 TCERG1 ZNF207 ZNF510 TARBP1 HP1BP3 PRP4K DPY19L3 RBBP4 SRSF10 ABI2 ZNF507 TUBE1 BCLAF1 ZMYM4 ZNF260 PRKD3 DDX39B RBAK SENP6 HEATR6 NAA25 ZNF24 PAPOLA
C2CD5 CCP110 SIMC1 CNOT6 KIAA1143 TMED8 ZSCAN26 ARL17A ADAT2 PM20D2 SUGP2 ZFP62 MRE11 NR2C1 RP11-667M19.9 RIMOC1 PANK3 PAXIP1 POGZ CBX5 ORC2 MCM8 CTDSPL2 MBTD1 CEP97
YTHDC2 TNKS ACVR2B CASP2 HELZ ZSCAN23 QSER1 DCTN4 ANGEL2 ZNF146 RBM33 TRIM52 KLF12 SIKE1 OGA OTUD3 BPTF ANKFY1 ZNF529 XRCC2 CLASP2 ZNF514 FKTN NEMP1 NUP43
CCDC14 ZC3H14 CPSF7 SPEN ZBTB34 RBM41 NEU3 ZNF318 NUFIP2 ZDHHC17 CGGBP1 MARCHF6 HNRNPU GTF3C3 KIAA0753 YLPM1 EYA3 PIAS1 SPIN3 ZBTB33 NAPB ZNF714 SRSF1 PHF3 FANCD2
PTAR1 UBP1 MAP3K7 LMBR1 NEK4 EIF4G3 ZNF767P UBXN2B KRR1 CREBZF CCNT1 ATG2B AFDN SOCS4 RBFOX2 U2SURP ZBTB24 ZC3H11A MED14 TXNDC16 BRD8 ZFP30 BRD2 LIG3 DIS3
NPAT ZNF780B NKAPD1 S100PBP RBM12 UBN2 SLC25A36 SF3B1 ZNF84 AC011290.5 SENP1 RAVER2 ZBTB40 MPHOSPH9 NKTR GPATCH8 ARL5B PBRM1 ZNF664 NSD1 ZNF224 XXBAC-B562F10.11 RGPD6 ARL10 KDM3B
LINC02210 MTREX ZFX LRCH2 MTR SMC1A SUZ12 ATF7IP ATG14 EDRF1 HACE1 MGA DICER1 CLCC1 USP49 SMARCAD1 SUPT7L PRR3 TEX10 POLR1A G2E3 ZNF280C NFYA ZNF197 TPR
NONO KIF3A ZNF37BP CEP57L1 APAF1 LONRF2 ZNF180 GOLGA6L4 BMI1 WDR48 PRPF39 CTAGE7P BMPR1A CEP120 CDC7 TUBGCP4 GPRASP3 NCBP3 HMG20A PHF6 DDX3X MTBP CPSF2 KANSL1 ELP2
LRRC58 SF3B3 SRSF11 ZNF33A MCOLN3 IPO9 ZNF678 IPO8 MAPK1IP1L ZNF417 SMYD4 RP3-468K18.6 POU2F1 CEP95 TRMT5 WDR33 XPO4 RPS6KB1 FAM199X ZNF587 PLEKHA8 SMAD9 DHX57 MMS22L TMEM170B
ZNF530 TMEM161B OCRL SIN3A FUBP1 SIX4 SETDB1 LRRC37A2 ZNF397 ZKSCAN8P1 CAND1 PABIR2 IFT80 TRAPPC8 CHML ZNF589 DDX55 ZFYVE16 SKIC3 GCFC2 MCM9 RLIM TTF2 SNRNP48 SRPK1
NAA40 ZRANB2 GATAD2B GEN1 AMOT RBM28 NFRKB RP6-24A23.6 WDR11 PTBP2 ZNF8 ERI2 XPO5 CRKL PIK3C2A CDK12 MIB1 LARP1 THAP5 SCAI ALG13 CILK1 NUCKS1 CEP295 ZNF449
